Organism: Mus musculus
Source: MSigDB 2026.2.Mm, Mammalian Phenotype Ontology

Members (19):
Tnfrsf10b, Gpx1, Chek2, Dino, Cycs, Bbc3, Perp, Mdm4, Atm, Cul9, Hells, Stk38, Trp53, Per2, Hint1, Map2k6, Rad51d, Casp9, Ptpn6

Set: MP_DECREASED_CELLULAR_SENSITIVITY_TO_GAMMA_IRRADIATION
decreased incidence of cell death following exposure to gamma-irradiation
Exact source: MP:0003207
